GO term: retinal cone cell fate commitment
Species: Danio rerio
Database: Gene Ontology annotations
Description: The process in which the developmental fate of a cell becomes restricted such that it will develop into a retinal cone cell. A retinal cone cell is one of the two photoreceptor subtypes in a camera-type eye.
Identifier: GO:0046551
Parent terms: is a camera-type eye photoreceptor cell fate commitment; part of retinal cone cell differentiation
Child terms with annotated genes: retinal cone cell fate determination (2)
Aspect: biological process
Evidence codes: IMP mutant phenotype

Genes annotated directly (1):
- tbx2b (T-box transcription factor 2b): acts upstream of or within, IMP PMID:26936243

Further genes annotated to more specific terms (1):
gdf6a
